GO term: EH domain binding
Species: Homo sapiens
Database: Gene Ontology annotations
Description: Binding to an EH domain of a protein. The EH stand for Eps15 homology. This was originally identified as a motif present in three copies at the NH2-termini of Eps15 and of the related molecule Eps15R.
Identifier: GO:1990175
Parent terms: is a protein domain specific binding
Aspect: molecular function
Evidence codes: IEA electronic annotation

Genes annotated directly (1):
- EPN3 (epsin 3): enables, IEA
